Organism: Rattus norvegicus
Source: Rat Genome Database disease ontology annotations
Evidence codes: ISO sequence orthology; ISS sequence or structural similarity

Genes annotated directly (1):
- Mybpc1 (myosin binding protein C1): ISO from OMIM; ISO from ClinVar PMID:18414213; ISS from MouseDO

Disease: congenital myopathy 16
A congenital myopathy that is characterized by onset of hypotonia and tremor in infancy and that has material basis in heterozygous mutation in the MYBPC1 gene on chromosome 12q23. Patients have mildly delayed walking, unsteady gait, proximal muscle weakness, and a high-frequency tremor of the limbs.
Identifier: DOID:0081348
Synonyms: CMYO16; CMYP16; Congenital Myopathy with Tremor; myogenic tremor; MYOTREM
Parent terms: is a autosomal dominant disease; is a congenital myopathy; is a Tremor
